Organism: Rattus norvegicus
Source: Gene Ontology annotations
Aspect: biological process
Evidence codes: ISO sequence orthology

Genes annotated directly (1):
- Rps6ka6 (ribosomal protein S6 kinase A6): involved in, ISO

Further genes annotated to more specific terms (1):
- Sfrp2 (secreted frizzled-related protein 2)

GO term: negative regulation of embryonic development
Any process that stops, prevents, or reduces the frequency, rate or extent of embryonic development.
Identifier: GO:0045992
Synonyms: down regulation of embryonic development; down-regulation of embryonic development; downregulation of embryonic development
Parent terms: is a regulation of embryonic development; is a negative regulation of developmental process; is a negative regulation of multicellular organismal process
Regulates: negatively regulates embryo development
Child terms with annotated genes: negative regulation of dermatome development (1)
